Organism: Macaca mulatta
Source: Gene Ontology annotations
Aspect: molecular function
Evidence codes: IBA biological aspect of ancestor; IEA electronic annotation

Genes annotated directly (2):
- SCD (stearoyl-CoA desaturase): enables, IEA
- SCD5 (stearoyl-CoA desaturase 5): enables, IEA

Genes annotated directly: enables, IBA (4):
- FADS1 (fatty acid desaturase 1)
- FADS2 (fatty acid desaturase 2)
- FADS2B (fatty acid desaturase 2B)
- FADS3 (fatty acid desaturase 3)

Further genes annotated to more specific terms (4):
- DEGS1 (delta 4-desaturase, sphingolipid 1)
- DEGS2 (delta 4-desaturase, sphingolipid 2)
- SC5D (sterol-C5-desaturase)
- UBE2V1 (ubiquitin conjugating enzyme E2 V1)

GO term: oxidoreductase activity, acting on paired donors, with oxidation of a pair of donors resulting in the reduction of molecular oxygen to two molecules of water
Catalysis of an oxidation-reduction (redox) reaction in which hydrogen or electrons are transferred from each of two donors, and molecular oxygen is reduced to two molecules of water.
Identifier: GO:0016717
Parent terms: is a oxidoreductase activity, acting on paired donors, with incorporation or reduction of molecular oxygen
Child terms with annotated genes: acyl-CoA desaturase activity (4); sphingolipid delta-4 desaturase activity (2); plasmanylethanolamine desaturase activity (1); sterol desaturase activity (1)
